Disease: developmental and epileptic encephalopathy 8
Species: Mus musculus
Database: Rat Genome Database disease ontology annotations
Description: A developmental and epileptic encephalopathy characterized by seizures with onset before 2 years of age, severe developmental delay, and in some patients hyperekplexia that has material basis in X-linked recessive inheritance of a mutation in the ARHGEF9 gene on chromosome Xq22.1.
Identifier: DOID:0080215
Synonyms: ARHGEF9-RELATED CONDITION; DEE8; early infantile epileptic encephalopathy 8; EIEE8; hyperekplexia and epilepsy
Parent terms: is a early infantile epileptic encephalopathy; is a hyperekplexia; is a X-linked recessive disease; is a developmental and epileptic encephalopathy
Evidence codes: IAGP association of genotype and phenotype; ISO sequence orthology

Genes annotated directly (1):
- Arhgef9 (CDC42 guanine nucleotide exchange factor 9): IAGP from MouseDO; ISO from CTD; ISO from OMIM; 1 more
